Transcription factor: TAL1 (TAL bHLH transcription factor 1, erythroid differentiation factor)
Species: Homo sapiens
Database: ChEA3, GTEx co-expression library
Content: the 300 genes whose expression follows the factor's most closely across GTEx samples

Co-expressed genes (300):
SH2D3C, ARAP3, GIMAP5, GIMAP4, EPB42, ICAM2, CCRL2, MFSD2B, TRIM58, GIMAP1, GATA1, GIMAP8, KLF1, FLI1, HBM, LYL1, SLC4A1, IFIT1B, GIMAP6, MPP1, TSPO2, GYPC, STARD8, GFI1B, DENND3,
GYPB, OR2W3, TRIM10, GPR146, MLKL, SEC14L1, MFNG, AHSP, SPTA1, GYPA, CR1L, MIR3667HG, IFNGR1, GNAI2, PCAT19, RHD, LINC00570, NOTCH4, CD93, BCL2L1, GIMAP7, RHAG, SLC25A37, ABCC13, CARD8,
FBXO7, ADGRF5, SCARF1, BLVRB, LINC00656, CLIC2, IL3RA, RHCE, SLFN14, PRKCH, SLC25A39, CARD16, STX11, ADIPOR1, GPX1, ZNF792, OAZ1, CLEC1A, LAIR1, CMTM7, R3HDM4, IL27RA, ACVRL1, BPGM, CDH5,
PTPRB, LCP2, CCND3, GAB3, KANK3, HLA-E, CASP10, HMBS, HBD, RNF10, DCAF12, ALAS2, ROBO4, PGS1, HBA1, ST6GALNAC3, FES, GRAP2, RNF166, HPS1, IRAK3, TAMALIN, FKBP8, SIPA1, SDCBP,
KIAA0040, TEK, PRAM1, EGFL7, SHROOM4, TRPV2, TMEM273, HAVCR2, CASS4, IL18R1, GIMAP2, RASIP1, SLC15A3, CD33, RFLNB, PCDH12, TIE1, ANXA2R, UNC13D, TNFRSF4, GMFG, ST8SIA4, HBA2, MSN, PIK3R5,
BCL6B, MAP3K11, ARAP1, HBB, RBM38, HLX, ADCY4, APOL3, ARHGAP25, ARRB2, INPP5K, PARVG, OSCAR, C1orf162, RAB44, CEBPE, RIN3, DDX60L, GYPE, ITGAM, SELP, USF1, RAMP3, NINJ2, FMNL1,
DOK2, CLEC7A, MCOLN1, CYBB, ANO2, PSTPIP1, NPRL3, ITGAX, CD300C, AOAH, C3AR1, MAP4K2, TYROBP, BTNL9, FERMT3, MAP3K3, CSF2RA, WDR45, HCST, CD300LF, OR51A7, PLEKHO2, LILRB2, CASP1, ATOSB,
TMEM255B, NPL, RNASEK, RASSF1, TANGO2, ADAP2, TFEC, TYMP, RENBP, PELATON, CEACAM21, CRTC2, PLCB2, MAP2K3, C11orf40, ETS1, PTPRE, LST1, BIN2, GP9, CALCRL, TBXAS1, FGD5, NFE2, RBMS2,
IFNAR2, TSPAN14, ESAM, CA3-AS1, WAS, PAG1, SENCR, SH2B3, PCED1B-AS1, THEMIS2, VWF, ANXA3, ARHGAP4, HLA-B, HBQ1, MGAT1, PPBP, FLT4, TSPAN32, PADI4, BMX, TREM1, UCP2, TMEM71, GLA,
SMIM1, TAFAZZIN, STRADB, SH3TC1, TFE3, SAP25, ABI3, PGLYRP1, TAGLN2, SYTL3, RGCC, PSMB8-AS1, FXYD5, SLC11A1, BST1, MEFV, CEACAM3, LITAF, ARHGAP45, HSPA12B, STOM, ERICH1, VAV1, GPSM3, CD68,
OR52A1, CD4, LILRA6, S1PR1, SIGLEC7, LILRB4, DOCK6, HLA-F, ZC3HAV1, ZNF394, TUBB1, TAGAP, OR52E4, TLR2, CEMIP2, ARHGAP9, C11orf21, BTN3A3, ASCC2, CAVIN2, RILP, NCF4, VSTM1, NUMB, FKBP15,
IL15RA, CGAS, RIT1, RILPL2, CD300E, PILRA, BCL2A1, PXN, FYB1, GRAMD1A, TRPC2, CFLAR, EMILIN2, AIF1, PF4, FGR, MICB, APBB1IP, NAE1, PPM1F, LDB2, OTULINL, EPAS1, FAM117A, TLR4
